Organism: Homo sapiens
Source: Harmonizome dataset ENCODE Transcription Factor Targets (part 3 of 4)
Set type: transcription factor
Association: target gene-transcription factor associations by binding of transcription factor near transcription start site of gene
Measurement: transcription factor DNA-binding by ChIP-seq

Genes, continued:
GADD45GIP1, GADL1, GAGE10, GAK, GAL, GAL3ST1, GAL3ST2, GAL3ST3, GAL3ST4, GALC, GALE, GALK1, GALK2, GALM, GALNS, GALNT1, GALNT10, GALNT11, GALNT12, GALNT13, GALNT14, GALNT15, GALNT16, GALNT18, GALNT2,
GALNT3, GALNT4, GALNT5, GALNT6, GALNT7, GALNT8, GALNT9, GALNTL5, GALNTL6, GALP, GALR1, GALR2, GALR3, GALT, GAMT, GAN, GANAB, GANC, GAP43, GAPDH, GAPDHS, GAPT, GAPVD1, GAR1, GAREM1,
GAREM2, GARIN1A, GARIN1B, GARIN2, GARIN3, GARIN4, GARIN5A, GARIN5B, GARIN6, GARNL3, GARRE1, GARS1, GART, GAS1, GAS2, GAS2L1, GAS2L2, GAS2L3, GAS5, GAS6, GAS7, GAS8-AS1, GASK1A, GASK1B, GAST,
GATA1, GATA2, GATA3, GATA5, GATA6, GATAD1, GATAD2A, GATAD2B, GATB, GATC, GATD3, GATM, GBA1, GBA1LP, GBA2, GBA3, GBE1, GBF1, GBGT1, GBP1P1, GBP2, GBP3, GBP4, GBP5, GBP6,
GBP7, GBX1, GBX2, GCA, GCAT, GCC1, GCC2, GCDH, GCFC2, GCG, GCGR, GCH1, GCHFR, GCK, GCKR, GCLC, GCLM, GCM1, GCM2, GCN1, GCNT1, GCNT2, GCNT3, GCNT4, GCNT7,
GCOM1, GCSAM, GCSAML, GCSH, GDAP1, GDAP1L1, GDAP2, GDE1, GDF1, GDF10, GDF11, GDF15, GDF3, GDF5, GDF7, GDF9, GDI1, GDI2, GDNF, GDPD1, GDPD2, GDPD3, GDPD4, GDPD5, GDPGP1,
GEM, GEMIN2, GEMIN4, GEMIN5, GEMIN6, GEMIN7, GEMIN8, GEMIN8P4, GEN1, GET3, GET4, GFAP, GFER, GFI1, GFI1B, GFM1, GFM2, GFOD1, GFOD2, GFPT1, GFPT2, GFRA1, GFRA2, GFRA3, GFRA4,
GFRAL, GGA1, GGA2, GGA3, GGACT, GGCT, GGCX, GGH, GGN, GGNBP1, GGNBP2, GGPS1, GGT1, GGT3P, GGT5, GGT6, GGT7, GGTA1P, GGTLC2, GH1, GH2, GHDC, GHITM, GHR, GHRH,
GHRHR, GHRL, GHRLOS, GHSR, GID4, GID8, GIGYF1, GIGYF2, GIMAP1, GIMAP1-GIMAP5, GIMAP2, GIMAP4, GIMAP5, GIMAP6, GIMAP7, GIMAP8, GIN1, GINM1, GINS1, GINS2, GINS3, GINS4, GIP, GIPC1, GIPC2,
GIPC3, GIPR, GIT1, GIT2, GJA1, GJA10, GJA3, GJA4, GJA5, GJA8, GJB1, GJB2, GJB3, GJB4, GJB5, GJB6, GJC1, GJC2, GJC3, GJD2, GJD3, GJD4, GK, GK2, GK5,
GKAP1, GKN1, GKN2, GLA, GLB1, GLB1L, GLB1L2, GLB1L3, GLCCI1, GLCE, GLDC, GLDN, GLE1, GLG1, GLI1, GLI2, GLI3, GLI4, GLIPR1, GLIPR1L1, GLIPR1L2, GLIPR2, GLIS1, GLIS3, GLIS3-AS1,
GLMN, GLMP, GLO1, GLOD4, GLOD5, GLP1R, GLP2R, GLRA1, GLRA2, GLRA3, GLRA4, GLRB, GLRX, GLRX2, GLRX3, GLRX5, GLS, GLS2, GLT1D1, GLT6D1, GLT8D1, GLT8D2, GLTP, GLTPD2, GLUD1,
GLUD2, GLUL, GLYAT, GLYATL1, GLYATL2, GLYATL3, GLYCAM1, GLYCTK, GLYR1, GM2A, GMCL1, GMCL2, GMDS, GMEB1, GMEB2, GMFB, GMFG, GMIP, GML, GMNC, GMNN, GMPPA, GMPPB, GMPR, GMPR2,
GMPS, GNA11, GNA12, GNA13, GNA14, GNA15, GNAI1, GNAI2, GNAI3, GNAL, GNAO1, GNAO1-AS1, GNAQ, GNAS, GNAS-AS1, GNAT1, GNAT2, GNAT3, GNAZ, GNB1, GNB1L, GNB2, GNB3, GNB4, GNB5,
GNE, GNG10, GNG11, GNG12, GNG13, GNG2, GNG3, GNG4, GNG5, GNG7, GNG8, GNGT1, GNGT2, GNL2, GNL3, GNL3L, GNLY, GNMT, GNPAT, GNPDA1, GNPDA2, GNPNAT1, GNPTAB, GNPTG, GNRH2,
GNRHR, GNRHR2, GNS, GOLGA1, GOLGA2, GOLGA3, GOLGA4, GOLGA5, GOLGA7, GOLGA7B, GOLGA8A, GOLGA8B, GOLGB1, GOLIM4, GOLM1, GOLM2, GOLPH3, GOLPH3L, GOLT1A, GOLT1B, GON4L, GON7, GOPC, GORAB, GORASP1,
GORASP2, GOSR1, GOSR2, GOT1, GOT1L1, GOT2, GP1BB, GP2, GP5, GP6, GP9, GPA33, GPAA1, GPALPP1, GPAM, GPAT3, GPAT4, GPATCH1, GPATCH11, GPATCH2, GPATCH2L, GPATCH3, GPATCH4, GPATCH8, GPBAR1,
GPBP1, GPBP1L1, GPC1, GPC2, GPC3, GPC4, GPC5, GPC6, GPCPD1, GPD1, GPD1L, GPD2, GPER1, GPHA2, GPHB5, GPHN, GPI, GPKOW, GPLD1, GPM6A, GPM6B, GPN1, GPN2, GPN3, GPNMB,
GPR101, GPR107, GPR108, GPR119, GPR12, GPR132, GPR135, GPR137, GPR137B, GPR137C, GPR139, GPR141, GPR142, GPR143, GPR146, GPR148, GPR149, GPR15, GPR150, GPR151, GPR152, GPR153, GPR155, GPR156, GPR157,
GPR158, GPR15LG, GPR160, GPR161, GPR162, GPR17, GPR171, GPR173, GPR176, GPR179, GPR18, GPR180, GPR183, GPR19, GPR20, GPR21, GPR22, GPR25, GPR26, GPR27, GPR3, GPR31, GPR32, GPR33, GPR34,
GPR35, GPR37, GPR37L1, GPR39, GPR4, GPR45, GPR50, GPR55, GPR6, GPR61, GPR62, GPR63, GPR65, GPR68, GPR75, GPR75-ASB3, GPR78, GPR83, GPR84, GPR85, GPR87, GPR88, GPRASP1, GPRASP2, GPRASP3,
GPRC5A, GPRC5B, GPRC5C, GPRC5D, GPRC6A, GPRIN1, GPRIN2, GPRIN3, GPS1, GPS2, GPSM1, GPSM2, GPT, GPT2, GPX1, GPX2, GPX3, GPX4, GPX5, GPX6, GPX7, GPX8, GRAMD1A, GRAMD1B, GRAMD1C,
GRAMD2A, GRAMD2B, GRAMD4, GRAP2, GRB10, GRB14, GRB2, GRB7, GREB1, GREB1L, GREM1, GREM2, GREP1, GRHL1, GRHL2, GRHL3, GRHPR, GRIA1, GRIA2, GRIA3, GRIA4, GRID1, GRID2, GRIK1, GRIK1-AS1,
GRIK1-AS2, GRIK2, GRIK3, GRIK4, GRIK5, GRIN1, GRIN2A, GRIN2B, GRIN2C, GRIN2D, GRIN3A, GRIN3B, GRINA, GRIP1, GRIP2, GRIPAP1, GRK1, GRK2, GRK3, GRK4, GRK5, GRK6, GRM1, GRM2, GRM3,
GRM4, GRM5, GRM6, GRM7, GRM8, GRN, GRP, GRPEL1, GRPEL2, GRPR, GRSF1, GRTP1, GRWD1, GRXCR1, GRXCR2, GSAP, GSC, GSC2, GSDMA, GSDMB, GSDMC, GSDMD, GSDME, GSE1, GSG1,
GSG1L, GSK3A, GSK3B, GSKIP, GSN, GSPT1, GSPT2, GSR, GSS, GSTA1, GSTA3, GSTA4, GSTA5, GSTA7P, GSTCD, GSTK1, GSTM1, GSTM2, GSTM2P1, GSTM3, GSTM4, GSTM5, GSTO1, GSTO2, GSTP1,
GSTT1, GSTT4, GSTTP2, GSTZ1, GSX1, GSX2, GTF2A1, GTF2A1L, GTF2A2, GTF2B, GTF2E1, GTF2E2, GTF2F1, GTF2F2, GTF2H1, GTF2H3, GTF2H5, GTF2I, GTF2IRD1, GTF3A, GTF3C1, GTF3C2, GTF3C3, GTF3C4, GTF3C5,
GTF3C6, GTPBP1, GTPBP10, GTPBP2, GTPBP3, GTPBP4, GTPBP6, GTPBP8, GTSE1, GTSE1-DT, GTSF1, GTSF1L, GUCA1A, GUCA1B, GUCA1C, GUCA2A, GUCA2B, GUCD1, GUCY1A1, GUCY1A2, GUCY1B1, GUCY1B2, GUCY2C, GUCY2D, GUCY2EP,
GUCY2F, GUCY2GP, GUF1, GUK1, GULP1, GUSB, GUSBP1, GUSBP11, GUSBP4, GUSBP5, GVINP1, GXYLT1, GXYLT2, GYG1, GYG2, GYG2P1, GYPC, GYS1, GYS2, GZF1, GZMA, GZMB, GZMH, GZMK, GZMM,
H1-0, H1-1, H1-10, H1-10-AS1, H1-2, H1-3, H1-4, H1-5, H1-6, H1-7, H1-9P, H19, H2AC1, H2AC11, H2AC12, H2AC13, H2AC14, H2AC15, H2AC16, H2AC17, H2AC18, H2AC20, H2AC21, H2AC25, H2AC2P,
H2AC4, H2AC6, H2AC7, H2AC8, H2AJ, H2AP, H2AX, H2AZ1, H2AZ2, H2BC1, H2BC10, H2BC11, H2BC12, H2BC13, H2BC14, H2BC15, H2BC17, H2BC20P, H2BC21, H2BC26, H2BC3, H2BC4, H2BC5, H2BC6, H2BC7,
H2BC8, H2BC9, H2BP1, H2BW1, H2BW2, H3-3A, H3-3B, H3-4, H3C1, H3C10, H3C11, H3C12, H3C2, H3C3, H3C4, H3C6, H3C7, H3C8, H3P6, H4C1, H4C11, H4C12, H4C13, H4C16, H4C2,
H4C3, H4C4, H4C5, H4C6, H4C7, H4C8, H4C9, H6PD, HAAO, HABP2, HABP4, HACD1, HACD2, HACD3, HACD4, HACE1, HACL1, HACL2, HADH, HADHA, HADHB, HAGH, HAGHL, HAL, HAMP,
HAND1, HAND2, HAND2-AS1, HAO1, HAO2, HAP1, HAPLN1, HAPLN2, HAPLN3, HAPLN4, HAPSTR1, HAR1A, HAR1B, HARBI1, HARS1, HARS2, HAS1, HAS2, HAS2-AS1, HAS3, HASPIN, HAT1, HAUS1, HAUS2, HAUS3,
HAUS4, HAUS5, HAUS6, HAUS7, HAUS8, HAVCR1, HAVCR2, HAX1, HBA1, HBA2, HBB, HBBP1, HBD, HBE1, HBEGF, HBG2, HBM, HBP1, HBQ1, HBS1L, HBZ, HCAR1, HCAR2, HCAR3, HCCAT5,
HCCS, HCFC1, HCFC1R1, HCFC2, HCG11, HCG18, HCG25, HCG26, HCG4, HCK, HCLS1, HCN1, HCN2, HCN3, HCN4, HCRT, HCRTR1, HCRTR2, HCST, HDAC1, HDAC10, HDAC11, HDAC2, HDAC3, HDAC4,
HDAC5, HDAC6, HDAC7, HDAC8, HDAC9, HDC, HDDC2, HDDC3, HDGF, HDGFL1, HDGFL2, HDGFL3, HDHD2, HDHD3, HDHD5, HDHD5-AS1, HDIP1, HDLBP, HDX, HEATR1, HEATR3, HEATR5A, HEATR5B, HEATR6, HEBP1,
HEBP2, HECA, HECTD1, HECTD2, HECTD3, HECTD4, HECW1, HECW2, HEG1, HELB, HELLS, HELQ, HELT, HELZ, HELZ2, HEMGN, HEMK1, HENMT1, HEPACAM, HEPACAM2, HEPH, HEPHL1, HEPN1, HERC1, HERC3,
HERC4, HERC5, HERC6, HERPUD1, HERPUD2, HES1, HES2, HES3, HES4, HES5, HES6, HES7, HESX1, HEXA, HEXA-AS1, HEXB, HEXD, HEXIM1, HEXIM2, HEY1, HEY2, HEYL, HFE, HFM1, HGC6.3,
HGD, HGF, HGFAC, HGS, HGSNAT, HHAT, HHATL, HHEX, HHIP, HHIPL1, HHIPL2, HHLA1, HHLA2, HIBADH, HIBCH, HIC1, HID1, HIF1A, HIF1A-AS2, HIF1AN, HIF3A, HIGD1A, HIGD1B, HIGD1C, HIGD2A,
HIGD2B, HIKESHI, HILPDA, HINFP, HINT1, HINT2, HINT3, HIP1, HIP1R, HIPK1, HIPK2, HIPK3, HIPK4, HIRA, HIRIP3, HIVEP1, HIVEP2, HIVEP3, HJURP, HJV, HK2, HK3, HKDC1, HLA-DPB2, HLA-DQA1,
HLA-DRB5, HLA-DRB6, HLA-E, HLA-H, HLA-L, HLCS, HLF, HLTF, HLX, HM13, HMBOX1, HMBS, HMCES, HMCN1, HMG20A, HMGA1, HMGA1P7, HMGA2, HMGB1, HMGB2, HMGB3, HMGB3P1, HMGB4, HMGCL, HMGCLL1,
HMGCR, HMGCS1, HMGCS2, HMGN1, HMGN2, HMGN2P46, HMGN3, HMGN4, HMGN5, HMGXB3, HMGXB4, HMHB1, HMMR, HMOX1, HMOX2, HMSD, HMX1, HMX2, HMX3, HNF1A, HNF1A-AS1, HNF1B, HNF4A, HNMT, HNRNPA0,
HNRNPA1, HNRNPA1L2, HNRNPA1P10, HNRNPA2B1, HNRNPA3, HNRNPA3P1, HNRNPAB, HNRNPC, HNRNPCL1, HNRNPD, HNRNPDL, HNRNPF, HNRNPH1, HNRNPH2, HNRNPH3, HNRNPK, HNRNPKP3, HNRNPL, HNRNPLL, HNRNPM, HNRNPR, HNRNPU, HNRNPUL1, HNRNPUL2, HNRNPUL2-BSCL2,
HOATZ, HOGA1, HOMER1, HOMER2, HOMER3, HOMEZ, HOOK1, HOOK2, HOOK3, HOPX, HORMAD2, HOTAIR, HOTAIRM1, HOTTIP, HOXA1, HOXA10, HOXA10-HOXA9, HOXA11, HOXA11-AS, HOXA13, HOXA2, HOXA3, HOXA4, HOXA5, HOXA7,
HOXA9, HOXB1, HOXB13, HOXB2, HOXB3, HOXB5, HOXB6, HOXB7, HOXB8, HOXB9, HOXC10, HOXC11, HOXC12, HOXC13, HOXC4, HOXC5, HOXC6, HOXC8, HOXC9, HOXD1, HOXD11, HOXD12, HOXD13, HOXD3, HOXD4,
HOXD8, HOXD9, HP, HP1BP3, HPCA, HPCAL1, HPCAL4, HPD, HPDL, HPF1, HPGD, HPGDS, HPN, HPR, HPRT1, HPS1, HPS3, HPS4, HPS5, HPS6, HPSE, HPSE2, HPVC1, HPX, HPYR1,
HR, HRAS, HRC, HRCT1, HRG, HRH1, HRH2, HRH3, HRH4, HRK, HRNR, HS1BP3, HS2ST1, HS3ST1, HS3ST2, HS3ST3A1, HS3ST3B1, HS3ST4, HS3ST5, HS3ST6, HS6ST1, HS6ST2, HS6ST3, HSBP1, HSBP1L1,
HSCB, HSD11B1, HSD11B1L, HSD11B2, HSD17B10, HSD17B11, HSD17B12, HSD17B13, HSD17B14, HSD17B2, HSD17B3, HSD17B4, HSD17B6, HSD3B1, HSD3B2, HSD3B7, HSD3BP4, HSD52, HSDL1, HSDL2, HSF1, HSF2, HSF2BP, HSF4, HSF5,
HSFY1P1, HSH2D, HSP90AA1, HSP90AA4P, HSP90AB1, HSP90AB2P, HSP90AB3P, HSP90AB4P, HSP90B1, HSP90B3P, HSPA12A, HSPA12B, HSPA13, HSPA14, HSPA1L, HSPA2, HSPA4, HSPA4L, HSPA5, HSPA6, HSPA7, HSPA8, HSPA9, HSPB1, HSPB2,
HSPB2-C11orf52, HSPB3, HSPB6, HSPB7, HSPB8, HSPB9, HSPBAP1, HSPBP1, HSPD1, HSPE1, HSPE1-MOB4, HSPG2, HSPH1, HTATIP2, HTATSF1, HTN3, HTR1A, HTR1B, HTR1D, HTR1E, HTR2A, HTR2C, HTR3A, HTR3B, HTR3C,
HTR3D, HTR3E, HTR4, HTR5A, HTR6, HTR7, HTR7P1, HTRA1, HTRA2, HTRA3, HTRA4, HTT, HTT-AS, HUNK, HUS1, HUS1B, HUWE1, HVCN1, HYAL2, HYAL3, HYAL6P, HYCC1, HYCC2, HYDIN, HYI,
HYKK, HYLS1, HYMAI, HYOU1, HYPK, IAH1, IAPP, IARS1, IARS2, IBA57, IBSP, IBTK, ICA1, ICA1L, ICAM1, ICAM2, ICAM3, ICAM4, ICAM5, ICE1, ICE2, ICMT, ICOS, ICOSLG, ID1,
ID2, ID2B, ID3, ID4, IDE, IDH1, IDH2, IDH3A, IDH3B, IDH3G, IDI1, IDI2, IDI2-AS1, IDNK, IDO1, IDO2, IDS, IDUA, IER2, IER3, IER3IP1, IER5, IER5L, IFFO1, IFFO2,
IFI16, IFI27L1, IFI27L2, IFI30, IFI35, IFI44, IFI44L, IFI6, IFIH1, IFIT1, IFIT1B, IFIT2, IFIT3, IFIT5, IFITM1, IFITM10, IFITM2, IFITM5, IFNA1, IFNA10, IFNA13, IFNA14, IFNA16, IFNA17, IFNA2,
IFNA21, IFNA22P, IFNA4, IFNA5, IFNA6, IFNA7, IFNA8, IFNAR1, IFNAR2, IFNB1, IFNE, IFNG, IFNGR1, IFNGR2, IFNK, IFNL1, IFNL2, IFNLR1, IFNW1, IFRD1, IFRD2, IFT122, IFT140, IFT172, IFT20,
IFT22, IFT25, IFT27, IFT38, IFT43, IFT46, IFT52, IFT57, IFT74, IFT80, IFT81, IFT88, IFTAP, IGBP1, IGDCC3, IGDCC4, IGF1, IGF1R, IGF2, IGF2-AS, IGF2BP1, IGF2BP2, IGF2BP2-AS1, IGF2BP3, IGF2R,
IGFBP1, IGFBP2, IGFBP3, IGFBP4, IGFBP5, IGFBP6, IGFBP7, IGFBPL1, IGFL1, IGFL2, IGFL3, IGFL4, IGFLR1, IGFN1, IGHMBP2, IGIP, IGLL1, IGLL5, IGLON5, IGSF1, IGSF10, IGSF11, IGSF21, IGSF22, IGSF23,
IGSF3, IGSF5, IGSF8, IGSF9, IGSF9B, IHH, IHO1, IK, IKBIP, IKBKB, IKBKE, IKBKG, IKZF1, IKZF2, IKZF3, IKZF4, IKZF5, IL10, IL10RA, IL10RB, IL11, IL11RA, IL12A, IL12B, IL12RB1,
IL12RB2, IL13, IL13RA1, IL13RA2, IL15, IL15RA, IL16, IL17A, IL17B, IL17C, IL17D, IL17F, IL17RA, IL17RB, IL17RC, IL17RD, IL17RE, IL17REL, IL18, IL18BP, IL18R1, IL18RAP, IL19, IL1A, IL1B,
IL1R1, IL1R2, IL1RAP, IL1RAPL1, IL1RAPL2, IL1RN, IL2, IL20, IL20RA, IL20RB, IL21, IL21R, IL22, IL22RA1, IL22RA2, IL23A, IL23R, IL24, IL25, IL26, IL27, IL27RA, IL2RA, IL2RB, IL2RG,
IL3, IL31, IL31RA, IL32, IL33, IL33R, IL34, IL36A, IL36G, IL36R, IL37, IL38, IL3RA, IL4, IL40, IL4I1, IL4R, IL5, IL5RA, IL6, IL6R, IL6ST, IL7, IL7R, IL9,
IL9R, ILDR1, ILDR2, ILF2, ILF3, ILK, ILKAP, ILRUN, IMMP1L, IMMP2L, IMMT, IMP3, IMP4, IMPA1, IMPA2, IMPACT, IMPDH1, IMPDH2, IMPG2, INA, INAFM1, INAVA, INCA1, INCENP, INE1,
INE2, INF2, ING1, ING2, ING3, ING4, ING5, INGX, INHA, INHBA, INHBB, INHBC, INHBE, INIP, INKA1, INKA2, INMT, INMT-MINDY4, INO80, INO80B, INO80B-WBP1, INO80C, INO80D, INO80E, INPP1,
INPP4A, INPP4B, INPP5A, INPP5B, INPP5D, INPP5E, INPP5F, INPP5J, INPP5K, INPPL1, INS, INS-IGF2, INSC, INSIG1, INSIG2, INSL4, INSL6, INSM1, INSM2, INSR, INSRR, INSYN1, INSYN2A, INSYN2B, INTS1,
INTS10, INTS12, INTS13, INTS15, INTS2, INTS3, INTS4, INTS4P1, INTS4P2, INTS5, INTS6, INTS6L, INTS7, INTS8, INTS9, INTU, INVS, IP6K1, IP6K2, IP6K3, IPCEF1, IPMK, IPO11, IPO13, IPO4,
IPO5, IPO7, IPO8, IPO9, IPPK, IQCB1, IQCC, IQCE, IQCF1, IQCF2, IQCF4P, IQCF5, IQCF6, IQCH, IQCJ, IQCJ-SCHIP1, IQCK, IQCN, IQGAP1, IQGAP2, IQGAP3, IQSEC1, IQSEC2, IQSEC3, IQUB,
IRAG2, IRAK1, IRAK1BP1, IRAK2, IRAK3, IRAK4, IREB2, IRF1, IRF2, IRF2BP1, IRF2BP2, IRF2BPL, IRF3, IRF4, IRF5, IRF6, IRF7, IRF8, IRF9, IRGC, IRGM, IRGQ, IRS1, IRS2, IRS4,
IRX1, IRX2, IRX2-DT, IRX3, IRX4, IRX5, IRX6, ISCA1, ISCA2, ISCU, ISG15, ISG20, ISG20L2, ISL1, ISL2, ISLR, ISLR2, ISM1, ISM2, ISOC1, ISOC2, IST1, ISX, ISY1, ISY1-RAB43,
ISYNA1, ITCH, ITFG1, ITFG2, ITGA1, ITGA10, ITGA11, ITGA2, ITGA2B, ITGA3, ITGA4, ITGA5, ITGA6, ITGA7, ITGA8, ITGA9, ITGAD, ITGAE, ITGAL, ITGAM, ITGAV, ITGAX, ITGB1, ITGB1BP1, ITGB1BP2,
ITGB2, ITGB3, ITGB3BP, ITGB4, ITGB5, ITGB6, ITGB7, ITGB8, ITGBL1, ITIH1, ITIH2, ITIH3, ITIH4, ITIH5, ITIH6, ITLN2, ITM2A, ITM2B, ITM2C, ITPA, ITPK1, ITPK1-AS1, ITPKA, ITPKB, ITPKC,
ITPR1, ITPR2, ITPR3, ITPRID1, ITPRIP, ITPRIPL1, ITPRIPL2, ITSN1, ITSN2, IVD, IVL, IVNS1ABP, IWS1, IYD, IZUMO1, IZUMO1R, IZUMO2, IZUMO4, JADE1, JADE2, JADE3, JAG1, JAG2, JAGN1, JAK1,
JAK2, JAK3, JAKMIP1, JAKMIP2, JAM2, JAM3, JAML, JARID2, JAZF1, JAZF1-AS1, JCAD, JDP2, JHY, JKAMP, JMJD1C, JMJD4, JMJD6, JMJD7, JMJD7-PLA2G4B, JMJD8, JMY, JOSD1, JOSD2, JPH1, JPH2,
JPH3, JPH4, JPT1, JPT2, JPX, JRK, JRKL, JSRP1, JTB, JUN, JUNB, JUND, JUP, KAAG1, KALRN, KANK1, KANK2, KANK3, KANK4, KANSL1L, KANSL2, KANSL3, KARS1, KAT14, KAT2A,
KAT2B, KAT5, KAT6A, KAT6B, KAT7, KAT8, KATNA1, KATNAL1, KATNAL2, KATNB1, KATNBL1, KATNIP, KAZALD1, KAZN, KBTBD11, KBTBD12, KBTBD13, KBTBD2, KBTBD3, KBTBD4, KBTBD6, KBTBD7, KBTBD8, KC6, KCMF1,
KCNA1, KCNA10, KCNA2, KCNA3, KCNA4, KCNA5, KCNA6, KCNA7, KCNAB1, KCNAB2, KCNAB3, KCNB1, KCNB2, KCNC1, KCNC2, KCNC3, KCNC4, KCND1, KCND2, KCND3, KCNE1, KCNE2, KCNE3, KCNE4, KCNE5,
KCNF1, KCNG1, KCNG3, KCNG4, KCNH1, KCNH2, KCNH3, KCNH4, KCNH5, KCNH6, KCNH7, KCNH8, KCNIP1, KCNIP2, KCNIP3, KCNIP4, KCNIP4-IT1, KCNJ1, KCNJ10, KCNJ11, KCNJ12, KCNJ13, KCNJ15, KCNJ16, KCNJ18,
KCNJ2, KCNJ3, KCNJ4, KCNJ5, KCNJ5-AS1, KCNJ6, KCNJ8, KCNJ9, KCNK1, KCNK10, KCNK12, KCNK13, KCNK15, KCNK16, KCNK17, KCNK18, KCNK2, KCNK3, KCNK4, KCNK5, KCNK6, KCNK7, KCNK9, KCNMA1, KCNMB1,
KCNMB2, KCNMB3, KCNMB4, KCNN1, KCNN2, KCNN3, KCNN4, KCNQ1, KCNQ1DN, KCNQ1OT1, KCNQ2, KCNQ3, KCNQ4, KCNQ5, KCNRG, KCNS1, KCNS2, KCNS3, KCNT1, KCNT2, KCNU1, KCNV1, KCP, KCTD1, KCTD10,
KCTD11, KCTD12, KCTD13, KCTD14, KCTD15, KCTD16, KCTD17, KCTD18, KCTD19, KCTD2, KCTD20, KCTD21, KCTD3, KCTD4, KCTD5, KCTD6, KCTD7, KCTD8, KCTD9, KDELR1, KDELR3, KDF1, KDM1A, KDM1B, KDM2A,
KDM2B, KDM3A, KDM3B, KDM4A, KDM4B, KDM4C, KDM4D, KDM4E, KDM5A, KDM5B, KDM5C, KDM5D, KDM6A, KDM6B, KDM7A, KDM8, KDR, KDSR, KEAP1, KEL, KERA, KHDC1, KHDC3L, KHDC4, KHDRBS1,
KHDRBS2, KHDRBS3, KHK, KHNYN, KHSRP, KIAA0040, KIAA0087, KIAA0232, KIAA0319, KIAA0319L, KIAA0408, KIAA0513, KIAA0586, KIAA0753, KIAA0825, KIAA0930, KIAA1143, KIAA1191, KIAA1210, KIAA1217, KIAA1328, KIAA1549, KIAA1549L, KIAA1586, KIAA1614,
KIAA1671, KIAA1755, KIAA1958, KIAA2013, KICS2, KIDINS220, KIF11, KIF12, KIF13A, KIF13B, KIF14, KIF15, KIF16B, KIF17, KIF18A, KIF18B, KIF19, KIF1A, KIF1B, KIF1C, KIF20A, KIF20B, KIF21A, KIF21B, KIF22,
KIF23, KIF24, KIF25, KIF26A, KIF26B, KIF27, KIF2A, KIF2B, KIF2C, KIF3A, KIF3B, KIF3C, KIF4A, KIF4B, KIF5A, KIF5B, KIF5C, KIF6, KIF7, KIF9, KIFAP3, KIFBP, KIFC2, KIFC3, KIN,
KIR2DL1, KIR3DL1, KIR3DL2, KIR3DL3, KIR3DX1, KIRREL1, KIRREL2, KIRREL3, KIRREL3-AS3, KISS1, KISS1R, KIT, KITLG, KIZ, KL, KLB, KLC1, KLC2, KLC3, KLC4, KLF1, KLF10, KLF11, KLF12, KLF13,
KLF14, KLF15, KLF16, KLF17, KLF2, KLF3, KLF4, KLF5, KLF6, KLF7, KLF8, KLF9, KLHDC1, KLHDC10, KLHDC2, KLHDC3, KLHDC4, KLHDC7A, KLHDC7B, KLHDC8A, KLHDC8B, KLHDC9, KLHL1, KLHL11, KLHL12,
KLHL13, KLHL14, KLHL15, KLHL17, KLHL18, KLHL2, KLHL20, KLHL21, KLHL22, KLHL23, KLHL24, KLHL25, KLHL26, KLHL27, KLHL28, KLHL29, KLHL3, KLHL30, KLHL31, KLHL32, KLHL33, KLHL34, KLHL35, KLHL36, KLHL38,
KLHL4, KLHL40, KLHL41, KLHL42, KLHL5, KLHL6, KLHL7, KLHL8, KLHL9, KLK1, KLK10, KLK11, KLK12, KLK13, KLK14, KLK15, KLK2, KLK3, KLK4, KLK5, KLK6, KLK7, KLK8, KLK9, KLKB1,
KLKP1, KLLN, KLRA1P, KLRC1, KLRC4, KLRC4-KLRK1, KLRD1, KLRF1, KLRF2, KLRG2, KLRK1, KMO, KMT2A, KMT2C, KMT2D, KMT2E, KNCN, KNDC1, KNG1, KNL1, KNOP1, KNSTRN, KNTC1, KPLCE, KPNA1,
KPNA2, KPNA3, KPNA4, KPNA5, KPNA6, KPNA7, KPNB1, KPRP, KPTN, KRABD1, KRABD3, KRABD4, KRAS, KRCC1, KREMEN1, KREMEN2, KRI1, KRIT1, KRR1, KRT1, KRT10, KRT12, KRT13, KRT14, KRT15,
KRT16, KRT17, KRT18, KRT18P55, KRT19, KRT19P2, KRT2, KRT222, KRT23, KRT24, KRT25, KRT26, KRT27, KRT28, KRT3, KRT31, KRT32, KRT33A, KRT33B, KRT34, KRT35, KRT36, KRT37, KRT38, KRT39,
KRT4, KRT40, KRT42P, KRT5, KRT6A, KRT6B, KRT7, KRT71, KRT72, KRT73, KRT74, KRT75, KRT76, KRT77, KRT78, KRT79, KRT8, KRT80, KRT81, KRT82, KRT83, KRT84, KRT85, KRT86, KRT8P41,
KRT9, KRTAP1-1, KRTAP1-3, KRTAP1-5, KRTAP10-1, KRTAP10-10, KRTAP10-11, KRTAP10-12, KRTAP10-2, KRTAP10-3, KRTAP10-4, KRTAP10-5, KRTAP10-6, KRTAP10-7, KRTAP10-8, KRTAP10-9, KRTAP11-1, KRTAP12-1, KRTAP12-2, KRTAP12-3, KRTAP12-4, KRTAP13-1, KRTAP13-2, KRTAP13-3, KRTAP13-4,
KRTAP15-1, KRTAP16-1, KRTAP17-1, KRTAP19-2, KRTAP19-3, KRTAP19-4, KRTAP19-5, KRTAP19-6, KRTAP19-7, KRTAP19-8, KRTAP2-1, KRTAP2-2, KRTAP20-1, KRTAP20-2, KRTAP20-4, KRTAP21-1, KRTAP21-2, KRTAP21-3, KRTAP22-1, KRTAP22-2, KRTAP23-1, KRTAP24-1, KRTAP25-1, KRTAP26-1, KRTAP27-1,
KRTAP3-1, KRTAP3-2, KRTAP3-3, KRTAP4-1, KRTAP4-11, KRTAP4-12, KRTAP4-2, KRTAP4-3, KRTAP4-4, KRTAP4-5, KRTAP4-6, KRTAP4-8, KRTAP4-9, KRTAP5-1, KRTAP5-10, KRTAP5-11, KRTAP5-2, KRTAP5-3, KRTAP5-4, KRTAP5-5, KRTAP5-6, KRTAP5-7, KRTAP5-9, KRTAP6-1, KRTAP6-3,
KRTAP7-1, KRTAP8-1, KRTAP9-1, KRTAP9-2, KRTAP9-3, KRTAP9-4, KRTAP9-8, KRTAP9-9, KRTCAP2, KRTCAP3, KRTDAP, KSR1, KSR2, KTI12, KTN1, KTN1-AS1, KXD1, KY, KYAT1, KYAT3, KYNU, L1CAM, L1TD1, L2HGDH, L3HYPDH,
L3MBTL1, L3MBTL2, L3MBTL3, L3MBTL4, LACC1, LACRT, LACTB, LACTB2, LAD1, LAG3, LAGE3, LAIR1, LAIR2, LALBA, LAMA1, LAMA2, LAMA3, LAMA4, LAMA5, LAMB1, LAMB2, LAMB2P1, LAMB3, LAMB4, LAMC1,
LAMC2, LAMC3, LAMP1, LAMP2, LAMP3, LAMP5, LAMTOR1, LAMTOR2, LAMTOR3, LAMTOR4, LAMTOR5, LANCL1, LANCL2, LANCL3, LAP3, LAPTM4A, LAPTM4B, LAPTM5, LARGE1, LARGE2, LARP1, LARP1B, LARP4, LARP6, LARP7,
LARS1, LARS2, LAS1L, LASP1, LAT, LATS1, LATS2, LAX1, LAYN, LBH, LBP, LBR, LBX1, LBX2, LCA5, LCA5L, LCAT, LCE1A, LCE1B, LCE1C, LCE1E, LCE1F, LCE2A, LCE2B, LCE2C,
LCE2D, LCE3A, LCE3B, LCE3D, LCE3E, LCE4A, LCE5A, LCE6A, LCK, LCLAT1, LCMT1, LCMT2, LCN1, LCN10, LCN12, LCN15, LCN2, LCN6, LCN8, LCN9, LCNL1, LCOR, LCORL, LCP1, LCP2,
LCT, LCTL, LDAH, LDB1, LDB2, LDB3, LDHA, LDHAL6A, LDHAL6B, LDHB, LDHC, LDHD, LDLR, LDLRAD1, LDLRAD2, LDLRAD3, LDLRAD4, LDLRAP1, LDOC1, LEAP2, LECT2, LEF1, LEFTY1, LEFTY2, LEKR1,
LEMD1, LEMD2, LEMD3, LENEP, LENG1, LENG8, LENG9, LEO1, LEP, LEPR, LEPROT, LEPROTL1, LETM1, LETM2, LETMD1, LEUTX, LFNG, LGALS1, LGALS12, LGALS13, LGALS14, LGALS16, LGALS17A, LGALS2, LGALS3,
LGALS3BP, LGALS7, LGALS7B, LGALS8, LGALS8-AS1, LGALS9, LGALSL, LGI1, LGI2, LGI3, LGI4, LGMN, LGR4, LGR5, LGR6, LGSN, LHB, LHCGR, LHFPL1, LHFPL2, LHFPL3, LHFPL4, LHFPL5, LHFPL6, LHPP,
LHX1, LHX2, LHX4, LHX5, LHX6, LHX8, LHX9, LIAS, LIAT1, LIF, LIFR, LIG1, LIG3, LIG4, LILRA1, LILRA2, LILRA3, LILRA4, LILRA5, LILRB1, LILRB2, LILRB4, LILRB5, LILRP2, LIM2,
LIMA1, LIMCH1, LIMD1, LIMD2, LIME1, LIMK1, LIMK2, LIMS1, LIMS2, LIN28A, LIN28B, LIN37, LIN52, LIN54, LIN7A, LIN7B, LIN7C, LIN9, LINC00028, LINC00029, LINC00051, LINC00052, LINC00092, LINC00102, LINC00111,
LINC00112, LINC00113, LINC00114, LINC00115, LINC00158, LINC00159, LINC00160, LINC00161, LINC00163, LINC00173, LINC00184, LINC00189, LINC00207, LINC00208, LINC00222, LINC00226, LINC00229, LINC00235, LINC00239, LINC00242, LINC00244, LINC00254, LINC00265, LINC00272, LINC00273,
LINC00293, LINC00299, LINC00301, LINC00303, LINC00304, LINC00305, LINC00308, LINC00309, LINC00310, LINC00311, LINC00312, LINC00313, LINC00317, LINC00319, LINC00323, LINC00324, LINC00326, LINC00327, LINC00336, LINC00339, LINC00347, LINC00410, LINC00421, LINC00426, LINC00460,
LINC00467, LINC00469, LINC00471, LINC00472, LINC00473, LINC00474, LINC00475, LINC00477, LINC00479, LINC00482, LINC00485, LINC00486, LINC00487, LINC00494, LINC00511, LINC00515, LINC00520, LINC00523, LINC00525, LINC00526, LINC00574, LINC00575, LINC00583, LINC00588, LINC00593,
LINC00596, LINC00597, LINC00612, LINC00615, LINC00619, LINC00652, LINC00685, LINC00696, LINC00851, LINC00852, LINC00862, LINC01011, LINC01121, LINC01148, LINC01465, LINC01546, LINC01547, LINC01548, LINC01549, LINC01550, LINC01551, LINC01553, LINC01554, LINC01555, LINC01558,
LINC01559, LINC01587, LINC01588, LINC01599, LINC01600, LINC01618, LINC01621, LINC01630, LINC01816, LINC02210, LINC02249, LINC02381, LINC02389, LINC02393, LINC02693, LINC02694, LINC02716, LINC02817, LINC02860, LINC02870, LINC02872, LINC02875, LINC02877, LINC02897, LINC02901,
LINC02903, LINC02908, LINC02909, LINC02913, LINC02915, LINC03033, LINC03040, LINC03042, LINC03122, LINC03147, LINGO1, LINGO2, LINGO3, LINGO4, LINS1, LIPA, LIPC, LIPE, LIPF, LIPG, LIPH, LIPI, LIPJ, LIPK, LIPM,
LIPN, LIPT1, LIPT2, LITAF, LIX1, LIX1L, LKAAEAR1, LLGL1, LLGL2, LLPH, LMAN1, LMAN2, LMAN2L, LMBR1, LMBR1L, LMBRD1, LMBRD2, LMCD1, LMF1, LMF2, LMLN, LMNA, LMNB1, LMNTD1, LMNTD2,
LMO1, LMO2, LMO3, LMO4, LMOD1, LMOD2, LMOD3, LMTK1, LMTK2, LMTK3, LMX1A, LMX1B, LNP1, LNPEP, LNPK, LNX1, LNX2, LOC100126784, LOC100128076, LOC100128164, LOC100128176, LOC100128239, LOC100128288, LOC100128361, LOC100128398,
LOC100128531, LOC100128593, LOC100128682, LOC100128993, LOC100129027, LOC100129046, LOC100129083, LOC100129138, LOC100129316, LOC100129361, LOC100129518, LOC100129534, LOC100129550, LOC100129620, LOC100129917, LOC100129924, LOC100129931, LOC100129935, LOC100130093, LOC100130238, LOC100130301, LOC100130331, LOC100130417, LOC100130451, LOC100130452

Gene list: EZH2
enhancer of zeste 2 polycomb repressive complex 2 subunit. This gene encodes a member of the Polycomb-group (PcG) family. PcG family members form multimeric protein complexes, which are involved in maintaining the transcriptional repressive state of genes over successive cell generations. This protein associates with the embryonic ectoderm development protein, the VAV1 oncoprotein, and the X-linked nuclear protein. This protein may play a role in the hematopoietic and central nervous systems. Multiple alternatively splcied transcript variants encoding distinct isoforms have been identified for this gene. [provided by RefSeq, Feb 2011] (NCBI Entrez Gene Database, 2146)
Link: http://www.ncbi.nlm.nih.gov/gene/2146
